# polar body extrusion defective early emb

Organism: Caenorhabditis elegans
Source: WormBase phenotype annotations

Unextruded or resorbed polar body(ies) leading to an extra PNs in P0 and/or extra karyomeres in AB/P1.

Genes whose perturbation gives this phenotype (33):
- air-2 (Aurora/IPL1-related protein kinase 2): (RNAi) WBPaper00003320; (RNAi) WBPaper00004389
- ani-1 (Anillin-like protein 1): (RNAi) WBPaper00037762
- bir-1 (Chromosomal passenger complex protein bir-1): (RNAi) WBPaper00003470
- C17G10.13 (THAP-type domain-containing protein): (RNAi) WBPaper00005453
- capg-1 (Condensin complex subunit capg-1): (RNAi) WBPaper00032450
- cdc-14 (Tyrosine-protein phosphatase cdc-14): (RNAi) WBPaper00005453
- cdc-25.1 (M-phase inducer phosphatase cdc-25.1): (RNAi) WBPaper00003402
- cdk-1 (Cyclin-dependent kinase 1): (RNAi) WBPaper00025163
- chs-1 (Chitin synthase chs-1): (RNAi) WBPaper00028588
- cpg-1 (Chondroitin proteoglycan 1): (RNAi) WBPaper00028588
- cpg-2 (Chondroitin proteoglycan-2): (RNAi) WBPaper00028588
- cTel54X.2 (F-box domain-containing protein): (RNAi) WBPaper00004215
- dhc-1 (Dynein heavy chain, cytoplasmic): (RNAi) WBPaper00033063
- dpy-26 (Condensin complex subunit dpy-26): (RNAi) WBPaper00032450
- dpy-28 (Condensin complex subunit 1): (RNAi) WBPaper00032450
- fbxa-6 (F-box domain-containing protein): (RNAi) WBPaper00004215
- gna-2 (glucosamine-phosphate N-acetyltransferase): (allele) WBPaper00028588
- gsp-2 (Serine/threonine-protein phosphatase PP1-beta): (RNAi) WBPaper00005980
- icp-1 (Inner centromere protein ARK-binding domain-containing protein): (RNAi) WBPaper00004389
- K06A5.2 (DUF389 domain membrane protein): (RNAi) WBPaper00003402
- kel-8 (BACK domain-containing protein;BTB domain-containing protein;Kelch-like protein 8): (RNAi) WBPaper00024200
- let-92 (Serine/threonine-protein phosphatase 2A catalytic subunit): (RNAi) WBPaper00060803
- M03D4.4 (C2H2-type domain-containing protein): (RNAi) WBPaper00003163
- mlc-4 (Myosin regulatory light chain): (RNAi) WBPaper00003624
- npr-30 (G-protein coupled receptors family 1 profile domain-containing protein): (RNAi) WBPaper00004215
- paa-1 (putative serine/threonine-protein phosphatase PP2A regulatory subunit): (RNAi) WBPaper00060803
- pes-7 (Calponin-homology (CH) domain-containing protein): (RNAi) WBPaper00024200
- ppfr-1 (Serine/threonine-protein phosphatase 4 regulatory subunit 1): (allele) WBPaper00032438
- rack-1 (Small ribosomal subunit protein RACK1): (RNAi) WBPaper00034709
- sep-1 (Separin homolog sep-1): (allele) WBPaper00040142
- syx-4 (Putative syntaxin-4): (RNAi) WBPaper00003608
- unc-45 (UNC-45/Cro1/She4 central domain-containing protein): (RNAi) WBPaper00031424
- zen-4 (Kinesin-like protein): (RNAi) WBPaper00003163

Further genes annotated to more specific terms (19):
mix-1, fasn-1, pri-2, ddx-23, ruvb-2, pcn-1, prp-38, cyp-31A2, gfat-2, rpn-9, npl-4.1, eftu-2, sart-3, rpb-3, npl-4.2, spd-5, C36B1.14, T04A8.7, F32H2.6

Identifier: WBPhenotype:0000777
Parent terms: is a meiosis variant; is a polar body defective early emb
Child terms with annotated genes: polar body reabsorbed early emb (19)
